Organism: Candida albicans SC5314
Source: Gene Ontology annotations
Aspect: biological process
Evidence codes: IEA electronic annotation

Genes annotated directly (1):
- CBK1 (serine/threonine protein kinase): acts upstream of or within, IEA

Further genes annotated to more specific terms (1):
- CMP1 (calcineurin catalytic subunit A)

GO term: cellular response to salt stress
Any process that results in a change in state or activity of a cell (in terms of movement, secretion, enzyme production, gene expression, etc.) as a result of a stimulus indicating an increase or decrease in the concentration of salt (particularly but not exclusively sodium and chloride ions) in the environment.
Identifier: GO:0071472
Synonyms: cellular response to ionic osmotic stress; cellular salinity response
Parent terms: is a response to salt stress; is a cellular response to osmotic stress
Child terms with annotated genes: cellular response to cation stress (1)
